microRNA set: ACTR3C
Species: Homo sapiens
Database: miEAA, miRTarBase mature

microRNAs (4):
hsa-miR-487a-3p, hsa-miR-127-3p, hsa-miR-539-3p, hsa-miR-379-3p
